# negative regulation of telomere maintenance in response to DNA damage

Organism: Gallus gallus
Source: Gene Ontology annotations
Aspect: biological process
Evidence codes: IEA electronic annotation

Any process that stops, prevents or reduces the frequency, rate or extent of telomere maintenance in response to DNA damage.

Genes annotated directly (1):
- RTEL1 (regulator of telomere elongation helicase 1): involved in, IEA

Further genes annotated to more specific terms (1):
ERCC4

Identifier: GO:1904506
Synonyms: down regulation of DNA damage response, telomere maintenance; down regulation of telomere maintenance in response to DNA damage; down-regulation of DNA damage response, telomere maintenance; down-regulation of telomere maintenance in response to DNA damage; downregulation of DNA damage response, telomere maintenance; downregulation of telomere maintenance in response to DNA damage
Parent terms: is a negative regulation of telomere maintenance; is a negative regulation of response to stimulus; is a regulation of telomere maintenance in response to DNA damage
Regulates: negatively regulates telomere maintenance in response to DNA damage
Child terms with annotated genes: negative regulation of protection from non-homologous end joining at telomere (1)
